Pathway: UDP-D-xylose and UDP-D-glucuronate biosynthesis
Species: Homo sapiens
Database: HumanCyc, ConsensusPathDB

Genes (2):
UGDH, UXS1
